Abnormal Ishihara plate test
Homo sapiens, Human Phenotype Ontology gene annotations

Identifier: HP:0030586
Parent terms: is a Color vision test abnormality

Genes with this phenotype in their diseases (1):
- AFG3L2 (AFG3 like matrix AAA peptidase subunit 2): optic atrophy 12 (OMIM:618977)

Genes in whose patients this phenotype was looked for and not seen (1):
- NRL (neural retina leucine zipper): enhanced S-cone syndrome 2 (OMIM:621371, 0/1)
